Organism: Homo sapiens
Source: miEAA, miRPathDB GO Biological process mature

microRNAs (2):
- hsa-miR-26a-5p
- hsa-miR-21-5p

microRNA set: regulation of protein localization to chromatin
